microRNA set: Snhg12
Species: Mus musculus
Database: miEAA, NPInter mature

microRNAs (5):
mmu-miR-199a-3p, mmu-miR-6240, mmu-miR-200c-3p, mmu-miR-484, mmu-miR-199b-3p
